Organism: Rattus norvegicus
Source: Gene Ontology annotations
Aspect: biological process
Evidence codes: IBA biological aspect of ancestor; IEA electronic annotation; ISO sequence orthology; ISS sequence or structural similarity

Genes annotated directly (3):
- Pxdn (peroxidasin): acts upstream of, ISO | involved in, IBA; IEA; ISO
- Ramp2 (receptor activity modifying protein 2): involved in, ISS; ISO
- Plod3 (procollagen-lysine, 2-oxoglutarate 5-dioxygenase 3): acts upstream of or within, ISO

Genes annotated directly: involved in, IBA (5):
Lamb2, Ntn4, Megf9, Lamb1, Lamb3

GO term: basement membrane assembly
The aggregation, arrangement and bonding together of a set of components to form a basement membrane, a part of the extracellular region that consists of a thin layer of dense material found in various animal tissues interposed between the cells and the adjacent connective tissue.
Identifier: GO:0070831
Parent terms: is a basement membrane organization; is a extracellular matrix assembly
